Hypercholesterolemia
Homo sapiens, Harmonizome dataset ClinVar Gene-Phenotype Associations 2025

An increased concentration of cholesterol in the blood. (Human Phenotype Ontology, HP_0003124)

Link: https://www.ncbi.nlm.nih.gov/medgen/C0020443
Set type: phenotype
Association: gene-phenotype associations by crowd-sourced curation
Measurement: genetic association by literature curation

Genes (8):
- ABCG5 (ATP binding cassette subfamily G member 5)
- APOB (apolipoprotein B)
- APOE (apolipoprotein E)
- GHR (growth hormone receptor)
- LDLR (low density lipoprotein receptor)
- LDLRAP1 (low density lipoprotein receptor adaptor protein 1)
- PCSK9 (proprotein convertase subtilisin/kexin type 9)
- PPP1R17 (protein phosphatase 1 regulatory subunit 17)
